Organism: Rattus norvegicus
Source: Enrichr library MoTrPAC 2023
Set type: genes responding to endurance training in rat tissues
Resource: https://motrpac-data.org/

Genes (89):
- Neb (nebulin)
- Trit1 (tRNA isopentenyltransferase 1)
- Tbx15 (T-box transcription factor 15)
- Clcn2 (chloride voltage-gated channel 2)
- Lilrb3 (leukocyte immunoglobulin like receptor B3)
- Irf6 (interferon regulatory factor 6)
- Nudc (nuclear distribution C, dynein complex regulator)
- Myoz1 (myozenin 1)
- Kcnq5 (potassium voltage-gated channel subfamily Q member 5)
- Kcnc4 (potassium voltage-gated channel subfamily C member 4)
- Cebpb (CCAAT/enhancer binding protein beta)
- Sytl5 (synaptotagmin-like 5)
- Rpl15 (ribosomal protein L15)
- Cacng1 (calcium voltage-gated channel auxiliary subunit gamma 1)
- P3h4 (prolyl 3-hydroxylase family member 4)
- Scn4b (sodium voltage-gated channel beta subunit 4)
- Pvalb (parvalbumin)
- Tnnt3 (troponin T3, fast skeletal type)
- Tnfaip2 (TNF alpha induced protein 2)
- Lbx1 (ladybird homeobox 1)
- Rpl41 (ribosomal protein L41)
- AABR07041096.1
- Scg3 (secretogranin III)
- Cd55 (CD55 molecule (Cromer blood group))
- Slc22a3 (solute carrier family 22 member 3)
- Cbs (cystathionine beta synthase)
- Tnni2 (troponin I2, fast skeletal type)
- Tnnc2 (troponin C2, fast skeletal type)
- Ugp2 (UDP-glucose pyrophosphorylase 2)
- Adora2a (adenosine A2a receptor)
- Rnd1 (Rho family GTPase 1)
- Adamts16 (ADAM metallopeptidase with thrombospondin type 1 motif, 16)
- Mybpc1 (myosin binding protein C1)
- Agbl1 (AGBL carboxypeptidase 1)
- Myh1 (myosin heavy chain 1)
- Sema6b (semaphorin 6B)
- Tmem119 (transmembrane protein 119)
- Popdc3 (popeye domain cAMP effector 3)
- Ampd1 (adenosine monophosphate deaminase 1)
- Pnpla7 (patatin like domain 7, lysophospholipase)
- Smtnl1 (smoothelin-like 1)
- Mff (mitochondrial fission factor)
- Bnip3 (BCL2 interacting protein 3)
- Tob2 (transducer of ERBB2, 2)
- Mmp11 (matrix metallopeptidase 11)
- Tp63 (tumor protein p63)
- Usf3 (upstream transcription factor family member 3)
- Fkbp5 (FKBP prolyl isomerase 5)
- Rpl36 (ribosomal protein L36)
- Klf13 (KLF transcription factor 13)
- Rps2 (ribosomal protein S2)
- Actn3 (actinin alpha 3)
- Cecr2 (CECR2, histone acetyl-lysine reader)
- RT1-DMa (RT1 class II, locus DMa)
- Spsb1 (splA/ryanodine receptor domain and SOCS box containing 1)
- Myl11 (myosin light chain 11)
- Zfp91 (zinc finger protein 91)
- Lingo4 (leucine rich repeat and Ig domain containing 4)
- Ryr1 (ryanodine receptor 1)
- Zim1 (zinc finger, imprinted 1)
- Mtch1 (mitochondrial carrier 1)
- Maob (monoamine oxidase B)
- Tp53i11 (tumor protein p53 inducible protein 11)
- Cacna1s (calcium voltage-gated channel subunit alpha1 S)
- Hsd17b10 (hydroxysteroid (17-beta) dehydrogenase 10)
- Rps4x-ps13 (ribosomal protein S4, X-linked, pseudogene 13)
- Fhl3 (four and a half LIM domains 3)
- Itgb6 (integrin subunit beta 6)
- Slc25a33 (solute carrier family 25 member 33)
- Rps20 (ribosomal protein S20)
- AABR07005775.1
- Scn4a (sodium voltage-gated channel alpha subunit 4)
- Krt14 (keratin 14)
- Tppp3 (tubulin polymerization-promoting protein family member 3)
- Ivns1abp (influenza virus NS1A binding protein)
- Tmod4 (tropomodulin 4)
- Mylk2 (myosin light chain kinase 2)
- Cyp2e1 (cytochrome P450, family 2, subfamily e, polypeptide 1)
- AABR07027466.1
- Rabep2 (rabaptin, RAB GTPase binding effector protein 2)
- Mylk4 (myosin light chain kinase family, member 4)
- Aqp4 (aquaporin 4)
- Rfx2 (regulatory factor X2)
- Myh3 (myosin heavy chain 3)
- Capn3 (calpain 3)
- Barx2 (BARX homeobox 2)
- Myl1 (myosin, light chain 1)
- Tkfc (triokinase and FMN cyclase)
- Fmo1 (flavin containing dimethylaniline monoxygenase 1)

Set: T99-Vena-Cava Consensus
